# diacylglycerol binding

Organism: Drosophila melanogaster
Source: Gene Ontology annotations
Aspect: molecular function
Evidence codes: IEA electronic annotation

Binding to a diacylglycerol, a diester of glycerol and two fatty acids.

Genes annotated directly: enables, IEA (21):
sti tum Stacl Dgk Sbf CG34384 Plekhm1 RhoGEF2 aPKC CG10737 unc-13 Rok Pkc53E Pkc98E RhoGAP5A Vav PKD ksr Dgkepsilon Pkcdelta CG31140

Identifier: GO:0019992
Parent terms: is a lipid binding
